Transcription factor: ZNF611 (zinc finger protein 611)
Species: Homo sapiens
Database: ChEA3 tissue library, osteoblast
Content: genes co-expressed with the factor in samples of this tissue

Co-expressed genes (300):
ZNF471, LILRB4, TMC2, CAPS2, C4BPB, IGFL4, ALOX12P2, HTN1, POTEC, FAM47E, ACSM2A, GALR1, AKR1B15, ZNF670-ZNF695, ITK, RP11-526A4.1, ABO, FGF13, ZNF431, ASB4, STK33, NPAP1, KIAA2012, RDH16, ATP9B,
UNC80, RP11-124L9.2, CCDC30, RPAP2, GADL1, ZNF527, AC008072.1, TMPRSS4, FBXO15, FAM228B, AL023806.1, YBX1P7, CCDC125, CTCFL, ANKRD36BP2, ZNF382, IGSF6, KCNV1, ZNF26, MYORG, PDE6A, CTD-2311M21.2, IQCF3, ZBP1, TOGARAM2,
USP8, RGR, ATXN3, RP11-346C16.6, PLEKHD1, ZNF766, RP11-1023L17.2, EYS, ADGRF1, ZNF429, RP11-719K4.7, CFAP69, PRDM7, REL, RP1-76C18.1, DNAJC19P6, FRK, NCMAP, EFCAB3, ZNF483, LRRC74B, AL596220.1, NOPCHAP1, PLIN5, FTO,
FAM186A, FCRL5, NOX5, MRPS17P1, DCDC1, TMEM236, CCDC122, HELB, MYH7B, KLRD1, ATP10B, SEC14L6, MYLK3, HCAR1, RP11-455G16.1, TCEANC, RP11-823P9.3, HTRA4, ACOXL, RP11-749H20.3, NDUFB9P1, PCBD2, HLA-DQA1, ERVW-1, FYB2,
ANXA13, OLA1P3, RORC, DIPK2B, RP11-188P8.3, CSMD3, BLOC1S6, TAC4, GRHL2, PIK3C2G, INSL6, ADH4, ADGRD2, CFTR, RP11-169L17.3, APOL4, PATE4, CYP4A11, STK31, CHP2, UBE2Q2P2, SLFN12L, SULT1C5P, ZNF385C, LINC02898,
ZNF268, CFAP107, ZNF445, MPV17L, E2F3P2, GOLGA2P5, OR7D2, ZDHHC15, ODF2L, EFCAB12, RP11-536C10.3, RP11-452D2.2, ZNF546, ADGRG2, RP5-1063M23.3, HMGN1P12, F2RL3, ADGRE2, TPH2, ZNF19, GRM6, GTF2IRD2, INTU, ZNF675, FAM135B,
AGO3, SMAD2, RP11-307A17.2, CCL16, MGAT4C, KCNB1, MIPOL1, ZNF383, SERPINA10, ZNF713, SLC28A2, IGKV1-33, RP11-116O11.2, ZNF430, NMNAT1, WDPCP, HTN3, CYP3A5, LRRC57, RP4-682E18.1, TMEM212, AC109344.1, ZNF233, ZNF891, LST1,
LY9, PPP5D1P, FAM153B, ZNF562, B4GALNT2, CTD-2110K23.1, NWD1, CFAP221, CD6, KIR3DX1, PTPN7, TEX9, RP1-85D24.3, ZNF554, MUC5B, ATP5MGL, RABGAP1L, OPRD1, NCKAP1L, KMO, ASPA, RP3-492P14.2, GTF2IP7, SPN, LSM3P2,
RP11-74M13.4, ZNF571, KRT18P1, ABCB5, SACK1F, FER1L5, DPY19L2P2, SYT17, SLC35E3, CYB5R4, RP11-221H10.1, KCNE1, MRLN, TRPM3, RP11-386I23.1, ZNF200, PCDHA4, SPINK9, ZFR2, ETFBKMT, HNRNPA1P54, CYP46A1, FSIP2, RSU1P2, ZNF765,
SLC6A2, MYO15A, FAM241A, NLRC3, SLC14A2, NOS1, SHISAL2A, GUSBP2, KIAA1328, HBM, SIDT1, C2orf92, HYDIN, C10orf53, NEDD4, C12orf76, CA5B, RP11-153I24.5, COX5BP3, IYD, SNX29P2, ZNF844, CTD-2554C21.2, REDIC1, SLC6A20,
OPHN1, RP11-398A8.1, EPPIN, KPNA5, MTRFR, ARHGAP15, ZNF347, DNAH2, AMD1P4, NUGGC, ANKLE1, RP5-1000K24.2, CLN5, TMEM182, UTS2B, CFAP97D1, SLC44A3-AS1, TNR, ZNF829, CATSPERG, CYB5R5, MTCO1P4, RP11-399F4.1, RP4-717M23.2, RP1-130L23.1,
DNM1P51, ADAM32, SULT1B1, AGBL1, ZBTB8B, IGHVII-20-3, ZNF70, TTC7B, ZNF519, SLC24A1, TRAPPC3L, ZNF568, PDE12, SLC25A45, SRGAP3, SLC22A25, STRC, SCNN1G, CALB1, NPFFR1, STMND1, SFT2D2, KIF6, PTCHD1, TMEM213
